Organism: Homo sapiens
Source: DisGeNET, all sources
Class: Neoplastic Process

Score 0.3 or more (12):
- NF2 (NF2, moesin-ezrin-radixin like (MERLIN) tumor suppressor)
- PTEN (phosphatase and tensin homolog)
- AKT1 (AKT serine/threonine kinase 1)
- ALAD (aminolevulinate dehydratase)
- CST3 (cystatin C)
- CSTB (cystatin B)
- CTSL (cathepsin L)
- HES1 (hes family bHLH transcription factor 1)
- PGR (progesterone receptor)
- SMO (smoothened, frizzled class receptor)
- MLLT10 (MLLT10 histone lysine methyltransferase DOT1L cofactor)
- BAP1 (BRCA1 associated deubiquitinase 1)

Score 0.1 to 0.3 (5):
- SMARCB1 (SWI/SNF related BAF chromatin remodeling complex subunit B1)
- ATM (ATM serine/threonine kinase)
- NTHL1 (nth like DNA glycosylase 1)
- PDGFB (platelet derived growth factor subunit B)
- SUFU (SUFU negative regulator of hedgehog signaling)

Score below 0.1, mostly text-mined (21):
VEGFA, ALCAM, CASP9, COX8A, ERBB3, GJA1, IGF2, MLH1, MME, MMP2, MSH2, PECAM1, ABCB1, FSCN1, TP53, TYMS, AXIN1, CEBPZ, TBC1D9, NDRG2, ARMC5

Disease: Intracranial Meningioma
UMLS: C0349604
